Organism: Danio rerio
Source: Gene Ontology annotations
Aspect: biological process
Evidence codes: IBA biological aspect of ancestor; IEA electronic annotation; ISS sequence or structural similarity

Genes annotated directly (3):
- ephb3a (eph receptor B3a): involved in, ISS
- lama5 (laminin subunit alpha 5): involved in, IEA
- popdc1 (popeye domain cAMP effector 1): involved in, ISS

Genes annotated directly: involved in, IBA (10):
lama3, lamb1b, lamb2, lamb2l, lamb4, megf11, pear1, radil, si:ch211-158d24.2, si:ch211-241e1.3

GO term: substrate adhesion-dependent cell spreading
The morphogenetic process that results in flattening of a cell as a consequence of its adhesion to a substrate.
Identifier: GO:0034446
Synonyms: cell spreading during cell substrate adhesion; substrate adhesion dependent cell spreading
Parent terms: is a cell-substrate adhesion
